Central memory T cell, Undefined
Homo sapiens, CellMarker 2.0

Cell Ontology: CL:0000813
Papers: Memory T-Cell Heterogeneity and Terminology. Cold Spring Harbor perspectives in biology 2021 (PMID 33782027)
Tissue: Undefined
Condition: normal

Marker genes (8):
- CCR7 (C-C motif chemokine receptor 7): reported as CD197; company (PMID ); review (PMID 33782027)
- CD27 (CD27 molecule): company (PMID ); review (PMID 33782027)
- CD28 (CD28 molecule): company (PMID ); review (PMID 33782027)
- CD45RO: company (PMID ); review (PMID 33782027)
- EOMES (eomesodermin): company (PMID )
- IL7R (interleukin 7 receptor): reported as CD127; company (PMID )
- SELL (selectin L): reported as CD62L; company (PMID ); review (PMID 33782027)
- TBX21 (T-box transcription factor 21): reported as T-bet; company (PMID )
